Organism: Homo sapiens
Source: Enrichr library Azimuth 2023
Set type: marker genes of a cell type
Resource: https://azimuth.hubmapconsortium.org/

Genes (9):
- DST (dystonin)
- LAMB3 (laminin subunit beta 3)
- KRT5 (keratin 5)
- S100A2 (S100 calcium binding protein A2)
- KRT19 (keratin 19)
- SFN (stratifin)
- KRT17 (keratin 17)
- CCND2 (cyclin D2)
- TNS1 (tensin 1)

Set: Lung v1-L2-Basal
